acylglycerone-phosphate reductase (NADP+) activity
Gallus gallus, Gene Ontology annotations

Catalysis of the reaction: 1-hexadecanoyl-sn-glycero-3-phosphate + NADP+ = 1-hexadecanoylglycerone 3-phosphate + H+ + NADPH.

Identifier: GO:0000140
Synonyms: 1-acyldihydroxyacetone-phosphate reductase activity
Parent terms: is a oxidoreductase activity, acting on the CH-OH group of donors, NAD or NADP as acceptor
Aspect: molecular function
Evidence codes: IEA electronic annotation

Genes annotated directly (1):
- DHRS7B (dehydrogenase/reductase 7B): enables, IEA
